Organism: Arabidopsis thaliana
Source: AGRIS AtRegNet

Confirmed direct targets, PMID 25533953 (1):
AT4G28370

Unconfirmed direct targets, activated, PMID 25265867 (1):
VND7

Transcription factor: WRKY46 (AT2G46400)
